Organism: Mus musculus
Source: Gene Ontology annotations
Aspect: biological process
Evidence codes: IDA direct assay; ISO sequence orthology

Genes annotated directly (2):
- Slc6a20a (solute carrier family 6 (neurotransmitter transporter), member 20A): involved in, IDA PMID:15689184; ISO
- Slc6a20b (solute carrier family 6 (neurotransmitter transporter), member 20B): involved in, ISO

Further genes annotated to more specific terms (1):
- Slc38a2 (solute carrier family 38, member 2)

GO term: proline import across plasma membrane
The directed movement of proline from outside of a cell into the cytoplasmic compartment.
Identifier: GO:1905647
Synonyms: proline import into cell
Parent terms: is a proline transmembrane transport; is a amino acid import across plasma membrane
Child terms with annotated genes: L-proline import across plasma membrane (3)
